Organism: Homo sapiens
Source: miEAA, GO Annotations indirect mature

microRNAs (121):
hsa-let-7a-5p hsa-let-7b-5p hsa-let-7c-5p hsa-let-7d-5p hsa-let-7e-5p hsa-let-7f-5p hsa-let-7g-5p hsa-let-7i-5p hsa-miR-1266-5p hsa-miR-1271-3p hsa-miR-1272 hsa-miR-1273h-5p hsa-miR-1322 hsa-miR-1324 hsa-miR-149-5p hsa-miR-1911-5p hsa-miR-202-3p hsa-miR-202-5p hsa-miR-21-5p hsa-miR-215-3p hsa-miR-2355-5p hsa-miR-30b-3p hsa-miR-30c-1-3p hsa-miR-30c-2-3p hsa-miR-3121-3p
hsa-miR-3121-5p hsa-miR-3126-5p hsa-miR-3162-5p hsa-miR-3189-5p hsa-miR-320a-3p hsa-miR-328-3p hsa-miR-339-5p hsa-miR-33b-3p hsa-miR-342-5p hsa-miR-3662 hsa-miR-3670 hsa-miR-3671 hsa-miR-3689a-3p hsa-miR-3689b-3p hsa-miR-3689c hsa-miR-371a-3p hsa-miR-371b-3p hsa-miR-3934-3p hsa-miR-3943 hsa-miR-423-3p hsa-miR-4267 hsa-miR-4271 hsa-miR-4278 hsa-miR-4323 hsa-miR-4425
hsa-miR-4458 hsa-miR-4500 hsa-miR-4502 hsa-miR-4518 hsa-miR-4524b-3p hsa-miR-4536-5p hsa-miR-4640-5p hsa-miR-4664-5p hsa-miR-4711-3p hsa-miR-4713-3p hsa-miR-4716-3p hsa-miR-4725-3p hsa-miR-4726-5p hsa-miR-4747-5p hsa-miR-4756-3p hsa-miR-4793-5p hsa-miR-4798-5p hsa-miR-483-3p hsa-miR-5007-3p hsa-miR-511-3p hsa-miR-515-3p hsa-miR-5186 hsa-miR-5196-3p hsa-miR-5196-5p hsa-miR-519e-3p
hsa-miR-520a-5p hsa-miR-525-5p hsa-miR-550a-3-5p hsa-miR-550a-5p hsa-miR-5586-5p hsa-miR-605-5p hsa-miR-6080 hsa-miR-609 hsa-miR-615-3p hsa-miR-625-5p hsa-miR-626 hsa-miR-665 hsa-miR-6731-5p hsa-miR-6732-5p hsa-miR-6757-5p hsa-miR-6769a-3p hsa-miR-6777-3p hsa-miR-6779-5p hsa-miR-6780a-5p hsa-miR-6780b-5p hsa-miR-6782-3p hsa-miR-6782-5p hsa-miR-6788-5p hsa-miR-6794-5p hsa-miR-6796-3p
hsa-miR-6798-5p hsa-miR-6804-5p hsa-miR-6805-5p hsa-miR-6847-3p hsa-miR-6854-5p hsa-miR-6873-5p hsa-miR-6875-5p hsa-miR-6876-3p hsa-miR-6878-5p hsa-miR-6895-5p hsa-miR-744-5p hsa-miR-7845-5p hsa-miR-7975 hsa-miR-8085 hsa-miR-887-5p hsa-miR-92a-1-5p hsa-miR-92a-3p hsa-miR-93-3p hsa-miR-98-5p hsa-miR-99a-3p hsa-miR-99b-3p

microRNA set: response to DNA damage checkpoint signaling (GO:0072423)
